Organism: Homo sapiens
Source: Human Phenotype Ontology gene annotations

Genes with this phenotype in their diseases (16):
- NTN1 (netrin 1): Familial congenital mirror movements (ORPHA:238722, occasional)
- DPYSL5 (dihydropyrimidinase like 5): Ritscher-Schinzel syndrome 4 (OMIM:619435, 2/3)
- MACF1 (microtubule actin crosslinking factor 1): lissencephaly 9 with complex brainstem malformation (OMIM:618325, 9/9)
- GABRA1 (gamma-aminobutyric acid type A receptor subunit alpha1): Dravet syndrome (ORPHA:33069, occasional)
- SCN9A (sodium voltage-gated channel alpha subunit 9): Dravet syndrome (ORPHA:33069, occasional)
- RAD51 (RAD51 recombinase): Familial congenital mirror movements (ORPHA:238722, occasional)
- KDM4B (lysine demethylase 4B): intellectual developmental disorder, autosomal dominant 65 (OMIM:619320, 2/3)
- TUBB3 (tubulin beta 3 class III): Cortical dysgenesis with pontocerebellar hypoplasia due to TUBB3 mutation (ORPHA:300570, occasional)
- SCN1B (sodium voltage-gated channel beta subunit 1): Dravet syndrome (ORPHA:33069, occasional)
- DCC (DCC netrin 1 receptor): Familial congenital mirror movements (ORPHA:238722, occasional)
- GABRG2 (gamma-aminobutyric acid type A receptor subunit gamma2): Dravet syndrome (ORPHA:33069, occasional)
- DNAL4 (dynein axonemal light chain 4): Familial congenital mirror movements (ORPHA:238722, occasional)
- SCN2A (sodium voltage-gated channel alpha subunit 2): Dravet syndrome (ORPHA:33069, occasional)
- SCN1A (sodium voltage-gated channel alpha subunit 1): Dravet syndrome (ORPHA:33069, occasional)
- PCDH19 (protocadherin 19): Dravet syndrome (ORPHA:33069, occasional)
- TUBA1A (tubulin alpha 1a): Lissencephaly due to TUBA1A mutation (ORPHA:171680, frequent)

Phenotype: Dysgenesis of the hippocampus
Structural abnormality of the hippocampus related to defective development.
Identifier: HP:0025101
Synonyms: Hippocampal dysgenesis
Parent terms: is a Abnormal hippocampus morphology
